Organism: Mus musculus (genes given as human orthologs)
Source: Harmonizome dataset MPO Gene-Phenotype Associations
Set type: phenotype
Association: gene-phenotype associations from phenotyping studies of knockout mice
Measurement: association by various assays depending on phenotype

Genes (103):
CACNG8 CYBB EPHA4 B3GAT1 NETO1 APP MAPK3 CAMK2A FMR1 PTGER2 VDAC1 GRM1 SERPINE2 DISC1 TNC SLC24A2 GRIN2A EFNA3 THY1 ADCYAP1R1 KSR1 TRIB2 CALB2 DPYSL4 PRKACB
RAVER1 NCF1 VLDLR OPRM1 PRNP UBE3A FYN SHANK2 ARHGEF6 SP4 SHANK3 KCNN2 PPP1R9A MECP2 SYNGAP1 PRKCG CNGA2 ST8SIA4 TAMALIN ATRX GRIA1 KALRN GRIK2 CHST10 P2RX4
GRIK3 LRP8 GRM5 KIF17 CPLX2 PINK1 SLC17A7 ADD2 ATXN1 ITM2B NRXN3 CAMK2B GRN CACNA1B CDK5R1 SCT DGKB SNCA PPP1R1A DOC2A MAPK9 CREB1 RARB PAK3 RIMS1
STX1A MAPT HTR2C MMP9 LEPR PLAT CTNNB1 TRPC5 SYNPO PRKAR1B ESR2 PSAP FZR1 RASGRF1 SRR WWC1 AKAP5 EFNB3 GRIN1 USP14 GRIN2B DGKE BDNF GABBR1 ARC
TRPV1 SPRED1 NTRK2

Gene set: reduced long term potentiation
less than the normal persistent robust synaptic response induced by synchronous stimulation of pre- and postsynaptic cells (Mammalian Phenotype Ontology, MP_0001473)
Link: http://www.informatics.jax.org/searches/Phat.cgi?id=MP:0001473
